beta-1,3-galactosyltransferase activity (GO:0048531)
Danio rerio, FishEnrichr library GO Molecular Function 2018

Set type: genes annotated to a Gene Ontology molecular function

Genes (13):
- b3galt10.1 (beta-1,3-galactosyltransferase 10, tandem duplicate 1)
- b3galt11 (beta-1,3-galactosyltransferase 11)
- b3galt1a (beta-1,3-galactosyltransferase 1a)
- b3galt1b (beta-1,3-galactosyltransferase 1b)
- b3galt2 (beta-1,3-galactosyltransferase 2)
- c1galt1a (core 1 synthase, glycoprotein-N-acetylgalactosamine 3-beta-galactosyltransferase 1a)
- c1galt1b (core 1 synthase, glycoprotein-N-acetylgalactosamine 3-beta-galactosyltransferase 1b)
- c1galt1c1 (C1GALT1 specific chaperone 1)
- LOC100333524
- LOC100537407 (beta-1,3-galactosyltransferase 2)
- LOC564281
- si:ch73-195i19
- si:dkey-202e17
